Organism: Homo sapiens
Source: Enrichr library DSigDB
Set type: genes related to a drug: targets, kinase assay hits, perturbation signatures and literature links
Resource: http://tanlab.ucdenver.edu/DSigDB/DSigDBv1.0/

Genes (11):
- MCL1 (MCL1 apoptosis regulator, BCL2 family member)
- EHMT2 (euchromatic histone lysine methyltransferase 2)
- SLC22A2 (solute carrier family 22 member 2)
- RGS4 (regulator of G protein signaling 4)
- VDR (vitamin D receptor)
- ADRA2A (adrenoceptor alpha 2A)
- KDM4E (lysine demethylase 4E)
- DLD (dihydrolipoamide dehydrogenase)
- ALDH1A1 (aldehyde dehydrogenase 1 family member A1)
- HPGD (15-hydroxyprostaglandin dehydrogenase)
- MPI (mannose phosphate isomerase)

Gene set: brimonidine CTD 00000810
